cranial ganglion
Danio rerio, ZFIN single-gene phenotypes, by affected structure or process

Ganglion which is located in the head.

Identifier: ZFA:0000013
Synonyms: cranial ganglia
Parent terms: is a ganglion
Child terms with annotated genes: lateral line ganglion (27); trigeminal ganglion (32); statoacoustic (VIII) ganglion (24); epibranchial ganglion (28)
Aspect: zebrafish anatomy

Genes whose perturbation gives this phenotype (17):
- cdh6 (cadherin 6): (decreased distribution) WT + MO3-cdh6 ZDB-PUB-110602-10
- dicer1 (dicer 1, ribonuclease III): (increased distribution) dicer1<sa9205/sa9205> ZDB-PUB-190308-12
- eif2b3 (eukaryotic translation initiation factor 2B subunit gamma): (decreased amount) eif2b3<ck156a/ck156a> ZDB-PUB-210202-2
- ep300a (EP300 lysine acetyltransferase a): (absent) TU + MO4-ep300a ZDB-PUB-180208-2
- fbxw4 (F-box and WD repeat domain containing 4): (neuronal stem cell increased amount) fbxw4<dhiD2Tg/dhiD2Tg> ZDB-PUB-090622-8; (neuronal stem cell increased amount) fbxw4<dhiD2Tg/+> ZDB-PUB-090622-8; (neuronal stem cell increased amount) fbxw4<dhi2058Tg/+> ZDB-PUB-090622-8; 15 more
- inka1b (inka box actin regulator 1b): (decreased amount) inka1b<zf3709/zf3709> (TU) ZDB-PUB-220712-4
- med12 (mediator complex subunit 12): (has fewer parts of type sensory neuron) med12<m807/m807> ZDB-PUB-061108-27
- nedd1 (NEDD1 gamma-tubulin ring complex targeting factor): (irregular spatial pattern) WT + MO1-nedd1 + MO2-nedd1 ZDB-PUB-100223-12
- olfm2a (olfactomedin 2a): (decreased size) rw0Tg + MO2-olfm2a ZDB-PUB-071129-2
- pax2a (paired box 2a): (neuron decreased amount) pax2a<tu29a/tu29a> ZDB-PUB-070122-31
- pdgfra (platelet-derived growth factor receptor, alpha polypeptide): (absent) pdgfra<smh1300Gt/smh1300Gt> (TU) ZDB-PUB-170209-18
- phox2a (paired like homeobox 2A): (decreased size) phox2a<m812/m812> ZDB-PUB-991129-3; (decreased size) phox2a<m811/m811> ZDB-PUB-991129-3
- polr1a (RNA polymerase I subunit A): (decreased size) polr1a<hi3639Tg/hi3639Tg> ZDB-PUB-150429-13
- psmb1 (proteasome 20S subunit beta 1): (spatial pattern) psmb1<hi2939Tg/hi2939Tg> ZDB-PUB-221209-7
- psmc6 (proteasome 26S subunit, ATPase 6): (spatial pattern) psmc6<hi3593Tg/hi3593Tg> ZDB-PUB-221209-7
- radil (Ras association and DIL domains): (morphology) WT + MO1-radil ZDB-PUB-070827-2
- syn3 (synapsin III): (decreased amount) AB + MO1-syn3 ZDB-PUB-221212-1

Further genes annotated to more specific terms (83):
tfap2a, cxcl12b, myo10l1, tbx1, fmr1, dld, mir18a, cxcl12a, mir15a-1, hdac1, p2rx3a, ndrg4, diras1a, prdm1a, sox2, spi1b, pals1a, pgk1, cbfb, cdh2, fgf8a, uhi, phox2bb, cyp26b1, mmp25b,
rnf152, foxd3, atoh1a, slc7a6os, srrm4, sox3, agrn, irx4a, mib1, rad21a, neo1a, robo2, hmx3a, foxi1, tle3b, cad, sox10, fgf24, mecp2, shox2, rgs4, dla, cdh1, mir194a, cntn2,
adgrg6, sox32, elmo1, rac1a, runx3, diras1b, ptpn11a, oxr1b, epb41l5, dlb, vezt, pla2g6, neurog1, prnprs3, ezh2, usp48, gemin2, gsc, chd7, clstn1, cxcr4b, sf3b1, coasy, mapk8ip3, disc1,
gli1, slc2a1a, sox9a, meis3, ret, rras, arl6ip1, ssbp3a
